Cation channel sperm-associated protein 3 (CatSper3)
Therapeutic Target Database, literature-reported target

Gene: CATSPER3
Synonyms: One-repeat calcium channel-like protein; CatSper3; Ca(v)-like protein
Function: Voltage-gated calcium channel that plays a central role in calcium-dependent physiological responses essential for successful fertilization, such as sperm hyperactivation, acrosome reaction and chemotaxis towards the oocyte.

Drugs by highest clinical status
Investigative: NNC55-0396 (blocker (channel blocker)); PGF1alpha (activator)
